Organism: Homo sapiens
Source: Enrichr library DepMap CRISPR GeneDependency CellLines 2023
Set type: genes whose CRISPR knockout reduces the fitness of a cancer cell line
Resource: https://depmap.org/

Genes (301):
AARS2 ABCA4 ABHD11 ABHD17A ACACA ACOXL ADGRG3 AKIRIN1 AKNAD1 ALX3 ANKRD34B AQP6 ARF3 ARHGAP11A ARL4D ARMC10 ARMC6 ARPC1B ARPP19 ASH2L ATP23 ATP5MC2 ATP5PF BAZ1B BCAR3
BHLHA15 BLTP2 BOLA3 BRD7 BTAF1 C1QBP C2orf76 CACNB3 CACYBP CAMK2G CASC3 CASTOR2 CCDC28B CCDC51 CCNB1IP1 CD101 CD2 CDK5RAP3 CDK6 CEPT1 CHCHD5 CHST8 CIAO2A CIMAP3 CKS2
CNOT11 COA5 COA7 COIL COQ2 COX5B COX6B1 COX8A CPAMD8 CS CSDE1 CYP27C1 DNAJA1 DNAJC19 DNAJC30 EAF1 EED EEF1A1 EGFR EHMT2 EIF5B ELOF1 ENSA EPOP EPS8L3
EXTL2 FAAP24 FAR2 FBLN7 FBXO42 FCGR1A FERMT3 FLCN FOSL1 GOT2 GRAP GRHL2 GUCA2A HAAO HEXIM1 HK2 HNRNPUL2 HSD17B10 IDH3A IL36B IL38 IMMT INTS4 ISYNA1 ITGB1
KIAA1143 KLF17 KNTC1 KPNA4 KRABD5 KRT8 KRTCAP2 LAMTOR4 LAMTOR5 LARS2 LCE1F LCE2C LGSN LLPH LMNA LSM12 LYSMD1 MAL MAMDC2 MBLAC1 MDH2 MED15 MED19 MED24 MEMO1
METTL1 METTL17 MIX23 MLX MOCS2 MPRIP MPV17L2 MRPL14 MRPL16 MRPL19 MRPL22 MRPL50 MRPL54 MRPL58 MRPL9 MRPS18B MRPS18C MRPS25 MRPS26 MRPS28 MRPS31 MRPS35 MRPS6 MS4A15 MSL1
MYO15A NCOA4 NDE1 NDUFA13 NDUFA8 NDUFB1 NDUFB4 NDUFS2 NFATC2IP NME2 NOA1 NSMCE2 NUP35 OLFML3 OVGP1 OVOL1 PARL PARS2 PDSS1 PIGC PIGH PIGU PIK3R4 PLAAT5 PLAC9
POLR2M POM121 PRDX2 PRKAG1 PSRC1 PTCD1 PTMS PTP4A1 QRSL1 RAB6A RALGAPA1 RARS2 RCOR2 REC8 RELA REV3L RFK RIPK3 RPL13A RPL15 RPL21 RPL23A RPL35A RPL36A RPL6
RPL7L1 RPS10 RPS2 RPSA RRN3 RRP36 RSBN1L SAP130 SCAF11 SCGB2A1 SCNM1 SERF2 SERINC4 SHC1 SLC22A15 SLC25A38 SLC25A5 SLC44A3 SLC4A5 SLC4A7 SLC7A10 SMG1 SMIM3 SMIM7 SMS
SNAP29 SNRPD3 SNX15 SPACDR SPAG5 SPNS1 SPRR1B SPTSSA SSBP3 STAG2 STAMBP STARD7 STARD9 SUGP2 SUMO2 SUZ12 SYNPO2L SYPL2 SYT2 TACC3 TADA2A TBL2 TECPR1 TEFM TEKT4
TGFBRAP1 TIMM8A TJAP1 TMEM230 TMEM248 TMEM270 TNNT2 TOX4 TPRKB TRIM46 TRIM61 TRMT10C TUFM TWF1 TXNDC9 TYRO3 TYW1 UBA5 UBE2D4 UBE2H UBE2S UBE2V1 UFC1 UFM1 UNC119
UQCRQ USE1 USP18 VCL VOPP1 VPS16 VPS37C VPS45 VTI1B WARS2 WDR36 WDR70 WDR88 WFDC9 WWTR1 YIPF3 YJEFN3 YPEL3 YWHAG YWHAZ ZBTB12 ZFAND5 ZNF366 ZNF658 ZNF730
ZNHIT1

Gene set: BICR 78
